developmental and epileptic encephalopathy 107
Rattus norvegicus, Rat Genome Database disease ontology annotations

A developmental and epileptic encephalopathy characterized by onset of seizures in the first months of life, severe global developmental delay, profound intellectual disability, progressive microcephaly, and hypotonia that has material basis in homozygous mutation in the NAPB gene on chromosome 20p11.

Identifier: DOID:0070393
Synonyms: DEE107; early infantile epileptic encephalopathy 107; NAPB-RELATED CONDITION
Parent terms: is a autosomal recessive disease; is a developmental and epileptic encephalopathy
Evidence codes: ISO sequence orthology

Genes annotated directly (1):
- Napb (NSF attachment protein beta): ISO from OMIM; ISO from ClinVar PMID:25741868
